ETV1
Homo sapiens, miEAA, miRTarBase mature

microRNAs (3):
- hsa-miR-17-5p
- hsa-miR-20a-5p
- hsa-miR-335-5p
